Transcription factor: MYR2 (AT3G04030) (part 2 of 5)
Species: Arabidopsis thaliana
Database: AGRIS AtRegNet

DAP-seq targets, PMID 27203113, continued:
AT1G17147, BKI1, AT5G28776, ECA1, MEE56, AT1G03590, BCAT-2, AT5G06865, JAZ3, THH1, AT1G65280, AT5G47070, RPP13, ORC5, scpl47, RPS1, AT2G41225, AT3G58980, sks5, HSL1, AT5G11325, AT3G57970, AT3G44060, AT4G29780, ELI3-1,
UGT73B5, CHX6B, AT5G39850, AT1G11200, AT4G06590, AT5G28596, AT3G03773, AT1G58460, CFM3A, QWRF8, DPBF2, AT1G19810, AT1G14730, AT2G22180, AT4G32790, AT5G59940, AT5G42450, RLF, AT5G59305, SAMC1, AT2G21840, AT3G44005, AT4G03640, AT1G55660, SQD2,
MYB84, WRKY29, AT1G55604, AT5G10990, CUC3, AT5G35430, SWI1, AT3G15770, AT4G22290, AT4G36750, AT3G25880, AT3G12130, CID4, AT1G52343, AT2G43310, AT3G60070, Tudor2, AT2G42320, AT4G09340, AT3G01015, DSEL, AT2G22420, AT2G46940, WIH1, AT3G44810,
AT3G07890, AT5G18755, GDU5, CLE19, AT5G23170, ftsh3, AT5G24190, AT2G42470, AT2G34670, CYP71B20, bHLH121, AT1G71730, AT3G20280, AT3G24093, CPK4, GH9B16, AT3G21570, AT5G23110, CYP705A6, AT1G28500, AT1G69420, AT1G35183, AT4G30130, AT1G71870, PCR2,
KUP6, AT5G35110, AT4G32080, AT1G15060, AT3G31930, NF-YA2, AT1G09590, AT1G71090, POK2, AT3G29080, AT1G07920, GRIK1, DFB, AT3G42434, AT1G28390, AT1G52565, AT2G30480, AT5G60680, AT2G23450, MYA1, AT3G52470, AT3G22570, MYB119, AT2G37980, PUM8,
AT1G09150, GLTP2, AT5G44562, AT3G43430, SNAP29, RTFL12, AT2G03490, PIP5K9, AT4G32800, TRM3, AT4G17410, AT1G25550, AT5G16870, CYP79F2, AT2G39210, AT3G63230, AT1G26916, KUF1, SCL8, AT1G27090, AT5G48590, CPL4, AT1G37120, AT3G49060, AT5G48060,
AT4G31130, POL, CPK20, AT5G45480, HXK2, AT4G36440, AT1G59722, NRPA1, AT5G65860, GulLO6, AT3G10116, AT1G09660, RIC7, LIL3:2, AT5G35340, AT5G37740, UBP19, AT4G11040, AT3G18340, MCC1, AT5G20760, NIP6;1, AT4G27700, TSB1, AT3G26612,
AT5G16330, AT1G56520, KCO5, AT2G34810, AT2G26520, HB34, AT3G49960, AT4G02370, AT2G46670, AT3G48210, AT5G26850, TAA1, AT2G04150, GDPD3, HYR1, AT3G15640, AT2G16730, AT5G51130, AT4G33870, PDLP2, AT4G36470, AT3G20240, AT1G72890, AT1G41920, AT3G51730,
CER3, AT3G60420, AT1G55630, BRD4, AT3G62930, XGD1, AT2G29790, AT3G04480, AT1G80520, EMB1075, AT3G63240, PIN1AT, AT1G20490, PEX1, MAX2, VHA-A1, POB1, MIR167d, AT3G11280, AT3G59210, AT1G12855, UBC32, BUB3.1, TPS8, AT3G55410,
AT1G55200, AT5G64572, AT5G18850, PRXR1, ACD1, AT2G39795, PAB4, AT1G53190, CYP71A12, AT1G78640, APTX, AT5G61360, AT1G13460, AT4G03020, AT2G23985, AT1G60080, AT4G30840, AT5G67385, AT3G28770, AT5G64552, MIR397a, AT4G21920, AGL89, AT3G10986, MKP1,
AT2G25510, AT1G62330, SLAH4, AT1G67910, AT1G19040, AT1G77030, HCF106, AT3G57070, ELF3, AT2G24130, AT3G43230, AT4G01328, RECA2, AT2G26860, IAA10, UGT78D2, AT3G06530, AT1G76110, AT3G60960, AT1G04970, GUT15, AGL96, ABC4, AT2G41415, STZ,
AT5G44585, AT3G62280, AT1G18230, GUS3, AT4G23000, AT1G07750, AT4G02930, ELF4-L4, AT2G41705, AT5G50115, SLP2, AT1G20070, TLP9, AT1G60360, CYP83B1, AT5G02760, AT1G61270, AT5G21940, AT3G27090, AT4G07806, CYP702A8, AT2G16040, AT1G16870, AT3G46600, NF-YC3,
SUS5, AT3G49200, PIT1, AT4G21110, AT5G41670, AT5G64650, AT2G19080, AT1G60095, CPFTSY, LOG2, MAPKKK13, AT3G50860, BOB1, AT2G05750, AT5G38210, AT3G18530, AT5G33100, AT1G76230, AT1G18820, HSFA2, AT3G48140, ACA10, AT3G27210, XIA, AT3G60897,
PHYLLO, AT3G59000, AT4G23090, AUG2, AT1G67130, BETA-VPE, UVR8, AT1G66260, AT3G09975, AT1G26100, WSD1, KLCR2, MEB2, ALMT12, AT3G42090, AT5G42765, AT5G25070, RNS1, PDLP8, CYP708A2, AT2G41830, AT2G22335, mSFC1, ARI10, AT2G17050,
UBQ14, AT1G72870, PPa1, RD28, ACLB-1, SNRK2.3, AT2G05390, AT2G32050, AT4G35380, WRKY27, AT5G09443, AT2G33410, AT3G52440, FUM1, AT5G66710, AT5G18310, AT2G40630, EMB2759, AT3G23900, IMP4, AT5G66817, AT2G37290, AT1G35640, GTR1, AT4G37250,
CVP2, AT1G48750, AT5G35475, CDT1B, AT1G10160, ABCD1, AT1G31983, AT5G56160, AT5G63370, LYK2, AT4G24730, AT5G66535, AT2G29880, ARO3, AT5G60190, AT1G29650, AT1G43580, AT4G38650, AT1G15200, SDT, AT3G09450, AT3G11560, AT1G72855, AT1G62250, AT1G27660,
CRCK1, TPC1, GLTP1, AT5G41401, KNAT5, AT3G03210, MYB31, AT1G62010, GK-1, AT2G21630, AT3G12940, AT4G28360, AT1G22520, AT1G57650, AT2G45720, MT2B, AT1G09800, AT4G32340, CER2, CYP96A2, LOG1, CDF1, AT1G69130, AT1G21140, AT1G05770,
AT1G20135, AT2G44500, ERF4, AFH1, TSA1, EXPB3, AGL75, AT4G22620, AT5G37410, YSL3, SEC1B, AT5G03330, AT5G32630, RCAR3, CLC2, AT5G59360, AT4G08074, AT3G14595, AT4G20365, ABCG20, RKL1, AT4G14743, AT4G26410, AT1G78930, AT5G43175,
XTH32, AT5G60570, AT1G29570, AT2G15260, ROD1, AT3G45810, AT5G52800, AT5G51890, HDA15, AT4G01270, PHYA, GAUT7, AT1G29000, AT4G14305, AT3G07690, AT1G24430, AT4G09520, IAA1, AT3G28990, AT1G33360, AT1G54980, RLP15, AT2G04200, AT4G09470, SAM1,
AIRP2, LRL1, AT2G24670, FT1, AT3G44510, HCF164, AT5G05960, IMPL1, AT5G24557, scpl23, SWEET11, AT2G07660, AT5G63195, EXO70D1, AT2G21290, AT1G36732, AT1G26690, EX2, AT3G46384, AFP2, SPPA, TCX2, AT2G23090, AT3G05280, AT3G46658,
MOR1, EIF4E, AT3G19300, AT1G62420, PRK4, AT3G10760, AT5G38000, PGM3, GRF4, AT1G69526, MAPKKK19, AT2G02640, AT5G56790, VAR1, AT4G17070, AT4G00225, AT1G29710, AT4G17990, AT5G51260, AT5G57000, NPX1, AT5G43260, AT4G05585, AT4G11950, NIA1,
SUVH2, TPPH, AT3G32040, G3Pp3, AT3G42320, AT3G29105, AT2G30690, AT3G50550, AT3G50900, GPCR, ARFC1, RAV1, AZG1, AT4G26210, AT2G36571, AT2G42885, AT5G45490, NGA2, AT1G72530, AT2G18162, UBP14, AT3G15110, AT5G27490, AT3G42190, AT3G19120,
AtHB23, AT2G22750, ABO5, AT1G64510, TRM20, EDA24, AT1G55546, AT5G24316, AT1G78810, AT4G04293, AT1G03180, AT5G44010, AT2G42980, AT5G15000, AT1G54790, FMO GS-OX4, COL1, CAM8, AT2G13690, HTR11, NET1B, AT5G18730, NEK3, PARG2, AT3G61690,
HERK1, AT5G09910, WAT1, AT3G52460, AT1G63610, AT4G34170, AT1G64572, AT3G16070, AAS, HA2, PAF1, AT4G23540, HTA7, AT3G48950, AT3G18880, AT3G06840, AT3G04500, FLA7, AT2G43261, SKIP4, AT5G16130, RAP2.4, AT4G24440, AT1G17495, AT1G33415,
AT1G32860, NAC049, MYB0, AT1G34770, AO1, EDA39, UBL5, AT5G19800, RRC1, AT5G48130, AT3G18860, AT1G74770, VAMP713, AT5G61510, AT2G28510, AT1G69350, AT3G13070, AT2G16900, AT1G04300, MIR824, AT4G05590, SUVR2, AT4G09950, PANK2, AT5G56710,
SBT4.13, PBC2, CYP94B1, AT5G44286, AT3G03790, AT3G15930, OTP81, AT3G53640, FAH2, AT2G40925, AT3G29680, AT2G11460, AT2G11880, RAPTOR1, AT1G76370, CYP71B16, AT5G25280, NRT1.1, AT1G05410, AT4G39970, AT1G72490, AT3G16800, ATHM2, AT2G11462, AT2G14380,
AT4G14805, AT4G16230, AT1G72250, CAM4, AT2G28440, AT3G62790, TRM9, EIF4B1, AT5G04120, AT2G25760, EMB3141, PR4, ARI1, AT1G61260, PAH1, XBAT35, AT2G33200, AT3G52105, SPD1, AT5G46580, AT1G34660, AT2G14860, AT1G75960, AT3G14067, AT2G39640,
GATA19, emb1967, AT1G74330, AT1G36992, AT5G24355, AT3G07340, AT3G29385, RLP4, AT1G23160, AT4G21366, AT3G53390, AT2G43140, AT4G10750, AHL20, ASP5, AT3G56810, SBT4.12, AT5G52415, CYP96A4, AT4G01330, EARLI1, EMB3103, BLH5, AT2G20780, TAT3,
AT3G42690, AT1G51910, CML23, AT1G67300, AT2G44580, APR3, CRR7, AT1G47730, CYP705A8, AT1G52130, DNMT2, AT2G04305, EXGT-A3, AT5G58680, VDAC5, AT4G11000, MYB104, MPK6, AT1G23590, AT1G06730, AT1G21790, AT2G02835, CYP76C1, CESA2, TMAC2,
YCF37, CSLD2, MYA2, BCA3, AT5G58330, AT4G31136, AT1G06148, PLDP2, CCR4, TLP7, AT5G23840, AT1G20670, AT1G14600, AT2G40745, AT3G30730, AT1G69710, AT5G33410, CLH2, AT1G48290, AT3G10210, AT5G63130, FPF1, AT4G36945, AT4G12065, AT3G57640,
AT3G29634, AT3G10980, AT5G28495, ZIFL1, AT3G03170, UXS5, MEE53, AT1G60230, LUP5, AT5G14330, AT3G27140, AT1G52780, HVA22C, MTR4, AT2G16290, AT2G45010, AT2G16460, AT3G04210, AT4G22250, AT4G31250, AT1G55770, HOL1, AT3G57470, AT4G34330, BCAT-1,
AT2G18969, TOPP2, MYB114, AT2G46787, RIPK, AT4G33390, AT1G07120, AT4G32700, AT3G14670, MAP65-7, GIS, AT5G18330, NDL3, AT3G26605, IPT1, AT1G18170, AT1G72510, AT2G39280, AT1G53163, MIR395f, AT1G50659, TDT, PTR2, AT1G05280, AT5G66250,
AT1G18486, ASML2, emb1138, AT1G78940, AT2G40230, PLDEPSILON, AT2G05435, AT4G13100, AT5G26610, AT4G14230, SHM7, AT1G29840, AT4G18580, HDT4, CDKB1;1, TPPJ, SAG20, ABCC11, AT3G07010, AT3G21100, AT3G55350, AT1G26200, AT4G18630, ACA1, J8,
BZR1, AT2G41360, CSA1, AT3G42420, AT5G22920, AT1G80950, ELO1, AT3G26730, RUS4, APD1, PAP5, AT1G19715, AT4G03570, AT5G38195, AT1G22040, AT2G26380, AT3G61310, AT3G22660, AT4G16430, AT5G65440, BLT, AT3G15780, CF9, ABCI14, AT5G48370,
AT3G05470, AT4G39590, AT5G48700, AT1G08750, CYP71B23, ABCA1, AT2G14770, AT1G79520, AT2G42920, AT4G35220, AT1G76800, AT4G03230, AT3G32305, MAPKKK14, AT3G15380, AT3G21210, AT3G60050, TLP-3, XTH13, AT1G14460, AT5G59080, AT3G62070, AT5G63940, AT5G38570, AT5G07960,
BZIP17, ATG8C, AT1G76920, ABCG39, AT1G21670, REM22, UBC30, AT5G61940, AT5G18950, SNF7.2, AT4G34600, AT4G35530, AT2G32190, AT2G15870, RALFL24, AT3G42545, AT2G28330, AT1G31072, AT3G56160, FAF1, SAMBA, AT2G41270, HB21, AT4G33985, ACS11,
AGD1, AT1G19200, AT3G55760, CAM5, AT1G77145, AT3G45180, SYP23, AT2G40360, AT5G50361, AT4G03590, GAE4, VSR5, BGLU47, AT3G09360, AT1G63430, PHR1, AT4G11990, AT5G41590, GF14 PHI, AT5G18550, AT1G49700, RALFL34, AT4G09540, AT4G13710, AT1G15030,
ACA.l, AT1G60180, SUVH4, AT2G38790, CYP705A18, AT4G26582, G6PD2, IQD19, AT5G49210, AT1G48580, OFP6, AT1G44870, AT3G05320, HCF107, MEI1, AT2G19385, AT1G63100, AT5G25330, EDA5, AT4G08050, AT5G47700, AT5G34854, LOV1, GATL5, AT5G62730,
AT1G19290, AT4G33770, CRLK2, AT1G69828, AT5G23610, AT3G57890, BT3, AT1G17430, MYB50, AT1G70505, AT4G04580, ETO1, FD, AT5G43530, AT3G04855, AT2G27980, AT5G45690, AT3G54440, AGL97, CPK26, PGL2, NLA, AT2G45220, BZIP53, ATG8H,
PMI15, TOM20-1, AT4G20190, AT4G31880, ALMT1, ERF8, AT5G18750, AT4G24231, QS, MGE1, PAP1, REV, AT1G43415, AT2G15440, PME1, AT2G27505, AT5G55690, AT1G77530, DRT101, AT3G03990, AT4G17620, SK5, AT5G01365, AT1G62950, LPA1,
AT5G61590, AT2G11640, AT3G43025, CTF7, AT1G03610, AT3G05170, EMF2, AT1G34350, AT5G57747, AT3G43546, AT1G16020, AT1G27860, TXR1, AT3G59910, ABCG16, ESP, AT5G64395, AT3G28190, ERF14, AT4G02200, AT3G54510, AT1G11700, RPK1, HAK5, AT2G41920,
ATMDAR2, BLH3, AT2G35945, AT4G26095, AT4G27340, 2-Cys Prx B, RTFL17, AT1G73440, TLP6, AT5G60990, AT5G06970, AT3G54190, NPY2, AT5G54620, SDG25, AT5G37667, AT2G26490, AT1G01770, AT4G34670, AT2G18670, AT2G47830, FTSZ1-1, AT1G20925, AT3G01260, AT1G33020,
AT4G25210, AT5G08250, AT2G46140, AT2G20460, AT3G44090, AT1G25460, MYB100, PELPK2, ASL1, AT1G56380, RR1, RLP32, MIR166d, AT3G20620, AT1G76630, AT5G27930, AT3G58030, AT1G79970, AT4G28230, CKX5, LCR30, AT1G62450, AT2G28620, AT4G27610, CLE5,
AT1G06149, CCX4, AT3G59950, AT1G30290, XTH31, AT5G53140, AT1G58020, CYP71A27, NPY5, AT5G32605, AT4G08230, QKY, BGLU43, AT2G16595, CRK20, AT3G46206, AT2G37020, AT3G49550, AT1G21470, AT4G18596, IDD1, AT5G52420, AT1G73460, AT3G16350, COBL1,
AT3G21600, MCM10, AT1G55050, AT2G44130, GAD2, AT1G68730, AT1G27350, AT5G03435, AT5G52580, GATA14, AT4G12980, AT5G54130, SPX3, AT3G27570, AT2G17610, CLT3, LCR55, LpxD2, ARK2, PAP26, AT5G42655, AT3G53630, AT1G15900, AT1G71060, AT5G11600,
AT3G28430, RBCS3B, AT3G49510, AT4G39630, AT3G55870, AT2G17490, CSN6B, AT4G27870, CKB3, AT2G23440, SCA3, HB-2, AT5G67150, AT4G04460, AT5G50170, AT1G17390, LpxA, LBD8, AT4G18823, AT5G37430, AT5G55565, MRL7, SERAT2;1, SAG21, AT3G62455,
GPT1, AT1G18030, AT2G26440, AIP2, AT5G60750, STN7, HSF A4A, AT5G41920, CNGC18, AT1G28720, AT5G33370, AT3G15430, AT3G57250, VDAC4, CLPS3, AT4G11570, AT1G15680, AT4G19140, AT2G20725, AT2G05950, AT4G15070, KCO6, AT1G12938, AT1G35370, NAC066,
AT5G41840, AT1G03350, TES, PROT2, NAC099, EXP3, HEN2, CYP96A15, AT3G56540, CYP71B28, AT2G46360, AT5G41320, SWEET3, AT4G07583, ROF1, AT3G24929, AT1G49475, AT3G53965, LPLAT2, AT2G32500, RAN2, AT5G61330, BAM1, PPCK2, NAC046,
AT2G24205, AT5G42360, AT5G03480, TDR1, AT4G00250, AT3G16580, AT1G64360, AT3G15240, AT5G64870, AT2G39500, AT3G52920, AT1G15280, AT3G07210, AT1G57765, AT3G56870, SNI1, AT2G44710, UMAMIT19, RLK902, AT3G43832, G3Pp1, AT2G19180, CPL3, AT4G27050, AT1G58280,
AT1G76350, AT1G06500, AT5G18190, VGT1, CLC-A, AT4G29970, GBF3, ACR6, AT1G31520, AT4G39810, AT4G31440, SOS2, AT2G39130, AT3G06670, AT1G79020, AT3G62490, AT1G34050, AT4G31830, DAC, AT1G71015, RLP29, AT3G52003, AT1G14390, AT4G37110, CPK31,
AT4G33230, SUS3, LRL3, AT3G23770, GATA15, HSL2, AT2G15280, SHL1, AT1G76270, NDL2, AT5G20770, AT2G38800, AT5G50020, AT5G22530, AT2G07687, AT4G32100, OCT6, AT5G41720, AT1G32045, AT2G28230, AT3G01175, RPT1A, ATG3, AT3G57680, AT2G11135,
AT1G11480, AT5G58030, GDU7, AT2G39160, KPL, AT1G57660, AT1G52900, AT3G27930, AT2G25735, AT2G35120, AT3G61950, AT1G51340, AT3G21000, AT2G23370, AT2G15860, AT4G11800, IDD2, AT1G35050, SYP42, AT2G36970, AT3G29152, AT5G03750, ROL5, AT2G17723, CYP72A9,
SARA1A, AT5G10740, CLT1, TAR2, TMM, AT4G22940, BOR1, AT3G13160, AT5G04386, WIH2, AT3G43144, PMEI1, AT1G71020, BIG, OEP16-3, AT2G46640, AT1G28591, AT1G12310, AT2G19100, AT1G53460, NPH3, AT1G53820, AT3G15750, AT1G33340, AT1G27890,
AT1G50890, AT5G47970, AT5G56880, CIPK5, AT1G54445, AT1G68180, AT3G26240, APR1, AT3G60150, AT5G28210, ABCA6, BIO1, RLP40, XPL1, AT4G36550, HCF244, PRMT4A, AT3G50620, AT3G15090, CYP705A3, UBQ7, AT4G03600, CML37, AT3G15590, AT1G47530,
AT2G21250, HVA22E, EXPA9, FKBP12, NAC095, WRKY57, MPK7, AT3G56590, AT1G63040, TCP12, AT2G03960, BBX21, ABCG22, AT3G48460, AT1G77290, YUC6, PNC2, AT5G58110, AT1G11730, CPK21, BGAL2, AT4G08485, AT3G54802, AT5G45640, AT4G18570,
AT3G55550, URH1, AT1G22610, AT3G62350, RAD5, AT1G26580, A/N-InvF, AT3G57840, AT1G36010, AT5G46610, AT1G32410, NDPK2, AT4G09987, AT2G20724, ZIP3, AT3G25700, AT5G67265, AT3G61300, AT2G38100, ZPR3, AT5G59840, GR, AT1G09812, DER1, AT2G01540,
AT4G08033, AGP22, AT1G19115, RKD5, AT1G50210, AT3G19184, AT4G38280, AT1G07940, AT4G15430, AT5G18970, AT3G53550, AT4G05073, PPX2, AT4G09120, AT5G49840, BPC4, TPS21, KEA3, TTL1, MYB64, DRD1, AT5G20820, AT3G33058, AT1G44875, RIK,
CRK15, AT1G26990, FAR5, OLEO4, OS9, AT1G53980, AT3G29639, AT4G05310, CDKB2;1, GAPC1, AT5G12280, AT3G53100, AT3G44235, AT5G44300, CHX19, AT2G37190, PAP19, TH7, AT2G24513, PRL1, AT3G55710, RR20, AT2G10250, AT3G57700, AT4G07803,
AT2G20805, AT5G16110, AT5G61120, ARL, HCA2, AT3G08610, AT3G04390, AL1, AT2G18196, AT5G14790, SPP, AT1G51610, AT3G17850, AT1G29620, AT1G33910, AT3G58080, AT2G18323, FUG1, AT3G13857, UGP1, AT5G39000, CDC20.1, AT3G29170, CER4, ckl12,
WRKY58, GRV2, AT1G30550, AT3G50640, CYP714A2, AT1G24256, GAUT14, AT3G22540, SCY1, AT3G60040, THM1, AT2G26110, AT2G24240, AT5G14880, AT1G62840, ABF2, AT1G79290, CSI1, NAT12, AT5G38378, CYP712A2, AT1G29250, CYP86C2, ATCSLA09, AT2G20420,
AT3G42430, AT1G07485, AT5G38390, AT5G08570, DCP5, AT4G24015, AT1G32780, AT5G30490, AT3G21410, AT1G32670, AT5G37550, PRK3, PATL1, AT2G04515, TTL, THAS1, AT2G33051, AT2G30000, XTH25, MYB121, CYTC-2, AT1G77620, AT3G09863, AT1G16705, AT4G10507,
ATCRT1, ARAB-1, AT2G19400, AT5G12000, SNL4, MAP70-1, APL3, AT1G10610, GRX4, AT1G28510, AT3G05980, AT4G33800, AT5G52010, AT3G07310, ATE2F2, AT4G07965, AT4G28915, AT3G48800, AT1G68400, CBL1, DBR1, CHLM, MGP1, AT1G26921, WAG2,
AT2G16180, RAB28, CNGC15, TCH2, AT1G68500, RPS5A, LHT7, NFD4, AT5G37960, AT1G02475, AT1G23670, AT5G64230, NRPB4, AT3G01130, UBC7, AT1G47578, CYP71B27, AT1G48590, EDS5, AT5G51580, GLU1, PLC4, EMB2768, AT1G60130, RLP52,
AT2G42040, AT1G35143, AT1G24530, CYP81F2, AT2G07240, AT3G21960, STP2, AT2G35140, AT5G66960, AT2G28810, AT3G10610, AT2G20605, AT3G46340, AT2G39040, AT4G38340, AT1G62870, TIC55-II, TPR3, AT3G43330, AT4G32820, AT5G27505, AT3G59490, AT1G69170, GATA20, AT1G62770,
AT4G27220, ABIL1, AT5G03400, AT1G12080, AT5G24650, CLE44, AT4G03200, AT2G44000, AT1G59570, AT4G23635, AT5G47310, DDF1, AT2G41950, AT2G32210, AT4G33355, CaS, EXPA10, UXS3, AT4G30640, NPC2, AT4G32290, ESL1, NUDT8, AT1G27620, MYB87,
PP2-A2, AT1G06550, AT1G48990, AT4G08072, AT3G52765, CYP709B2, CAP1, AT2G43450, AT2G42230, AT3G26700, ERD3, AT1G18265, APL2, AT5G39380, SAY1, MGT2, CB5-D, PFA-DSP3, AT3G03670, CYP93D1, AT4G14090, AT2G24250, AT5G12470, AFP3, AT5G28145,
AT2G44578, AT5G24318, SNRK2.10, AT3G43955, AT4G08145, AT5G32950, AT1G48870, HSFB4, AT5G02050, AT4G01575, AT2G18270, AT2G27630, AT1G66610, AT2G39490, WRKY11, AT2G14810, AT4G05340, AT4G10465, NRT2:1, AT2G46900, AT4G33625, AT5G41390, AT3G10580, PUB29, AT5G01750,
UMAMIT17, AT1G12330, PIP1;4, OZF2, AT5G62620, AT3G63020, AT5G03380, SGF29b, AT3G56830, AT4G21500, AT1G28640, AT2G37530, AT2G05753, AT1G17615, AT2G36810, AT4G03420, AT1G54750, AT5G22400, AT1G18910, AT1G55680, AT3G06160, BZIP28, NAC086, AT2G47720, QUA3,
AT1G08580, AT3G46110, AT5G41450, AT3G17710, AT1G18210, AT3G51990, AT3G11800, AT1G74120, AT5G44080, PAT2, AT1G53860, AT5G01110, AT3G61400, AT3G49320, UMAMIT34, CKL13, AT2G24290, AT4G38120, AT2G35750, AT2G13130, DEAR3, AT3G22275, AT1G55270, AT5G61200, TOPII,
AT5G14035, AT5G39410, BBX9, AT1G17150, XRCC2, AT1G04985, PP2-A3, UMAMIT32, AT4G26710, PKS1, THA2, AT1G07650, AT5G02610, AT3G51510, UMAMIT11, AT2G17170, AGP15, AT3G12977, AT5G62998, GolS2, PEX11B, AT1G10120, AT5G40670, IQD26, ALPHA-SNAP2,
AT2G29770, FTSH6, AT5G17930, AT5G46190, AT3G43110, THO2, AT1G02150, TSD2, AT2G17920, AT5G40070, EXO, AT1G65090, AT5G17130, EPF2, AT5G14580, CYP707A4, AT1G70650, RALFL17, AT5G27345, AT4G12830, AT5G59540, CIPK4, AT5G57480, CM3, AT3G54040,
TINY2, TOR, AT3G04930, SDR4, AT3G42980, AT5G44690, AT5G40700, LCBK2, AT4G17960, GAUT13, AT5G34560, AT3G16740, AT3G42316, AT2G30942, AT1G23037, HB2, EFS, AT1G09170, AT2G31902, AT5G05050, AT2G35760, DEG8, Phox3, AT1G43760, AT4G29240,
APO4, NUDT9, AT5G50136, AT1G14810, CYP702A5, CB5-B, AT2G10965, AT1G80280, AT4G15700, AT2G43932, AT3G11773, AT1G30130, LBD38, AT1G12064, TRN1, EXO70C1, AT3G12900, AT5G11770, AUG1, AT3G01328, FWA, AT1G32260, AT2G03410, AT1G01180, AT1G01390,
TGA7, FTIP1, APT2, PPC3, SULTR1;2, LETM1, AT5G03390, AT3G43420, AT1G27030, AT2G18320, AT5G45020, WAVE2, AT2G16005, FEZ, AT4G16810, AT2G13335, AT5G65620, AT1G50732, AT5G20190, AT3G02200, AT2G44850, AT4G28340, ZFP5, ATS2, AT1G60370,
AT5G27230, AT3G44590, AT5G11660, AT4G28400, AT1G02540, WLIM2a, AT5G16890, AT1G49790, AT3G01961, AT1G05150, AT3G29130, SDP6, AT4G18970, ELF4-L2, AT2G41780, AT4G15953, AT2G27340, AT2G11980, LPD1, AT2G36950, AT4G10150, AT5G10110, AT1G20770, AT5G33432, AT1G33260,
AT2G36690, AT4G32330, AT5G66330, TBL22, HMG2, AT5G38220, AT5G02220, PME61, PHB7, AT4G01140, AT1G61990, AT1G15250, AT2G25560, AT2G23300, AT1G27470, AT1G27550, HDG1, SRF2, UBQ3, AT4G05475, REM1, DEK1, AT4G10370, AT3G08620, AT3G59590,
PYD1, B70, AVA-P4, GLR2.9, HIPL2, AT1G56418, ATPP2-B3, AT3G58975, AT3G57120, AT1G02760, HA9, AT4G33830, LPA2, AT1G75360, AT3G60410, AT2G21920, CYP71B7, BRC1, AT4G37100, INT1, AT5G42645, EMB976, AT5G39980, EC1.5, UGT84B2,
OFP16, AT4G39690, EMB2016, AT4G23860, PLAT1, AT1G65820, AT2G25220, GGPS6, VIM1, OFP5, AT5G01350, AT2G05720, AT1G26890, PSBR, AT3G21215, AT2G13510, GLP4, LAX1, AT1G10400, MAPKKK15, AT3G57990, AT5G08440, AT2G23120, AT4G02210, AT2G28680,
PIP1C, RBP1, CCC1, AT2G41790, ASA2, G18E, AT1G50850, GDH3, AT1G52870, AT5G56390, ARI7, AT5G53360, GLY2, NAC090, AT2G34020, AT1G21323, RAP2.10, AT5G27950, CLE26, AT4G36180, AT5G62460, SIP1A, AT4G26190, AT5G04235, EDL2,
AT5G49870, AT5G28765, AT1G04778, HAI2, AT4G19050, AT1G17130, RUXF, AT3G45430, AT4G13370, PMSR3, HMG, AT4G26910, UMAMIT36, AT3G52760, AT5G53592, AT1G24575, AT4G07938, IBM1, BHLH92, WDR55, GALK, AT1G28690, NRT1.8, AT1G19000, AT1G09230,
CLPB3, AT2G41710, SBP2, AT2G25270, NIG, PKS2, AT5G63700, AT3G21390, AT3G53190, AT2G41475, AT1G76010, RIBA3, AT2G03810, AT1G62130, AT4G08275, AT1G62835, IMS2, AT5G14710, AT4G13060, AT5G36925, EXO70D2, AT2G29710, AT2G22370, AT4G38540, RTM1,
AT5G53770, AT4G21903, AT4G18372, DXR, AT2G05510, AT2G45060, AT3G60200, MYB26, BSK5, AT2G27130, RR19, NUP155, AT5G22080, AT5G46770, RABB1C, JAL22, TRM4, CYP94C1, AT2G19582, AT3G48570, AT4G36850, AT3G09180, CDC48C, SPS2, AT1G43997,
AT3G28350, PYK10, AT2G05600, AT5G64680, AT1G72960, AT3G13950, AT3G03290, RLT2, AT5G35230, AT5G56120, AT1G30860, ALIS1, AT4G22990, AT1G58225, DYT1, WRKY3, AT1G70950, AT3G43910, BGLU7, AT1G73630, AT2G17064, AT1G16760, AT4G04745, AT3G05220, AT5G38285,
AT4G25235, AT1G47606, AT3G15130, AT2G21930, AT5G58840, GSR2, AT3G62010, CAF1b, CYP51G1, CIP7, AT2G19340, AT4G22980, CYL1, AT1G26160, MIF3, CSLC12, AT2G44970, AT3G62710, AT4G33150, AT3G29077, AT5G63168, AT4G37895, AT1G15620, AT1G22480, AT3G44980,
DGK5, AT1G72480, AT4G03000, AT4G00780, SGT, AT4G29103, NET3A, AT1G72460, BGAL3, AT1G70970, AT4G21770, AT1G77260, RMR1, AT5G50780, AT3G29270, AT1G31670, AT1G48960, AT3G54550, AT5G41900, CXIP1, AT5G37890, ALDH5F1, AT4G28260, MBR1, ALDH3H1,
AT3G51670, AT1G35320, AT5G19340, ENODL9, AT5G28850, AT1G54920, PHT1;1, AT5G27770, SUFE2, HA1, RGD3, AT3G24510, AT2G16250, AT5G32613, TAO1, AT3G07090, BGAL9, NEK5, PSKR1, AT4G23900, CHX9, CHL, AT5G65274, AT3G03890, AT1G15670,
APS2, UBC5, AT1G65120, AT5G15030, SOB3, AT1G30160, GAS41, AT3G12450, ZFP8, AT5G01030, AT5G48650, AT3G17230, AT4G14330, AT4G32600, AT1G78280, AT1G47570, AT5G35970, AT4G33710, AT2G41910, AGL29, NOP56, AT2G33260, AT2G30990, AT5G59470, p24delta5,
CIP4.1, MIR2111a, AT4G19880, AT2G17650, TROL, TPP, MIR169l, AT2G06922, AT5G38180, AT3G01313, GSTU11, AT4G21363, AT4G19112, XIB, AT2G45710, AT5G44050, AT5G38750, EMB2756, AT2G46494, AFH14, AT3G27230, AT2G44770, AT5G35698, GEX3, AT3G54160,
AT3G13965, AT1G07930, AT1G16270, AT1G02610, VPS26A, AT5G12220, NEK2, AT3G13275, AT2G28270, NPSN13, AT5G49320, AT3G10530, AT3G06590, TUA2, CRK11, ZTL, CAX1, FU, VLN5, RTFL4, AT5G19720, MYB4, AT4G18465, AT1G77400, AT3G61700,
AT3G14830, AT1G73875, PSAH2, AT2G11740, AT2G03420, AT3G46730, AT4G19940, AT5G54580, VRN2, WHY1, NOXY38, AT3G25660, AT5G45210, BBX12, TAS1C, AT1G61200, BARD1, AT5G17350, AT4G07516, AT2G44940, PEN2, SDS, AT1G65020, CESA4, MEF20,
AT3G08030, CDC6, CYP78A5, AT5G50970, HBI1, MS5, FTSH8, AT5G03490, AT1G78882, EICBP.B, SERK2, AT1G01990, AT5G54710, PAP24, AT3G25855, AT2G20600, PUB43, PLDDELTA, AT2G41905, AT3G42570, AT1G80130, CSD3, AT4G36791, AT2G30270, cwINV4,
RPS18C, AOC4, BGLU44, RPA, EGY2, AT5G24970, AT3G01472, RBL1, VDAC2, AT1G38149, AT4G29650, AT5G26070, AT5G24200, FBA5, LRB1, AGL82, AT3G13690, WAVH1, AT3G43590, AT1G31950, AT5G63490, AT5G35420, AT5G44310, RTFL5, AT2G30105,
AT3G26880, AT1G65270, AT1G77550, AT5G04670, AT5G12850, TRM34, MGP2, ATR, BSL2, DRP3B, AT3G42148, AT2G04280, AT1G09490, PGL5, TGG2, AT1G57600, AT1G17780, AT5G50450, AT5G61412, ATMYC1, AT3G04440, AT2G17740, AT1G25370, AT3G19550, HHP4,
AT3G44215, AT1G80690, AT5G11480, AT5G40270, CYP706A1, AT1G11710, AT4G26670, AT1G51350, AT4G31570, AT3G33530, CYP81K1, ISA3, AT5G26320, AT5G51180, ATL15, AT1G21050, AT5G07740, AT5G28970, XYLT, AT2G17080, ATCSLB05, AGO3, AT3G56930, GSTF10, FQR1,
AT3G56260, AT5G01960, AT3G60770, AT5G53020, NAS2, AT1G69660, AT1G05860, RPT2, AT5G03600, AT3G19970, RBR1, TPX1, VCL1, AT5G25820, AT3G11850, LBO1, RL2, AT5G05190, AT5G47730, SYP61, AT1G33780, UGT74F2, AT4G29390, AT5G37473, AT5G02910
